# Pulmonary artery atresia

Organism: Homo sapiens
Source: Human Phenotype Ontology gene annotations

A congenital anomaly with a narrowing or complete absence of the opening between the right ventricle and the pulmonary artery.

Genes with this phenotype in their diseases (34):
- CHD7 (chromodomain helicase DNA binding protein 7): CHARGE syndrome (OMIM:214800, 1/3)
- PTBP1 (polypyrimidine tract binding protein 1): STAD syndrome (OMIM:621495, 1/1)
- DOCK6 (dedicator of cytokinesis 6): Adams-Oliver syndrome (ORPHA:974, frequent)
- DLL4 (delta like canonical Notch ligand 4): Adams-Oliver syndrome (ORPHA:974, frequent)
- TRAF7 (TNF receptor associated factor 7): cardiac, facial, and digital anomalies with developmental delay (OMIM:618164, 1/7)
- ARHGAP31 (Rho GTPase activating protein 31): Adams-Oliver syndrome (ORPHA:974, frequent)
- FRA10AC1 (FRA10A associated CGG repeat 1): neurodevelopmental disorder with growth retardation, dysmorphic facies, and corpus callosum abnormalities (OMIM:620113, 1/5)
- RBPJ (recombination signal binding protein for immunoglobulin kappa J region): Adams-Oliver syndrome (ORPHA:974, frequent)
- NKX2-5 (NK2 homeobox 5): atrial septal defect 7 (OMIM:108900, 1/34)
- PKD1L1 (polycystin 1 like 1, transient receptor potential channel interacting): heterotaxy, visceral, 8, autosomal (OMIM:617205, 2/3)
- DGCR6 (DiGeorge syndrome critical region gene 6): velocardiofacial syndrome (OMIM:192430, 2/16)
- DGCR2 (DiGeorge syndrome critical region gene 2): velocardiofacial syndrome (OMIM:192430, 2/16)
- NOTCH1 (notch receptor 1): Adams-Oliver syndrome (ORPHA:974, frequent)
- SMARCA4 (SWI/SNF related BAF chromatin remodeling complex subunit ATPase 4): intellectual disability, autosomal dominant 16 (OMIM:614609, 1/12)
- ESS2 (ess-2 spliceosome associated protein): velocardiofacial syndrome (OMIM:192430, 2/16)
- STRA6 (signaling receptor and transporter of retinol STRA6): microphthalmia, syndromic 9 (OMIM:601186, 1/3)
- TMEM94 (transmembrane protein 94): intellectual developmental disorder with cardiac defects and dysmorphic facies (OMIM:618316, 1/10)
- PLXND1 (plexin D1): Common arterial trunk (ORPHA:3384, occasional); congenital heart defects, multiple types, 9 (OMIM:620294, 1/6)
- CRELD1 (CRELD disulfide isomerase 1): atrioventricular septal defect, susceptibility to, 2 (OMIM:606217, 1/3)
- ACVR2B (activin A receptor type 2B): heterotaxy, visceral, 4, autosomal (OMIM:613751, 1/2)
- BRD4 (bromodomain containing 4): Cornelia de Lange syndrome 6 (OMIM:620568, 1/1)
- EOGT (EGF domain specific O-linked N-acetylglucosamine transferase): Adams-Oliver syndrome (ORPHA:974, frequent)
- PLD1 (phospholipase D1): cardiac valvular defect, developmental (OMIM:212093, 2/6)
- MMP21 (matrix metallopeptidase 21): heterotaxy, visceral, 7, autosomal (OMIM:616749)
- TBX1 (T-box transcription factor 1): velocardiofacial syndrome (OMIM:192430, 2/16)
- FLT4 (fms related receptor tyrosine kinase 4): congenital heart defects, multiple types, 7 (OMIM:618780)
- CIROP (ciliated left-right organizer metallopeptidase): visceral heterotaxy 12 (OMIM:619702, 3/21)
- DVL3 (dishevelled segment polarity protein 3): autosomal dominant Robinow syndrome 3 (OMIM:616894, 1/4)
- ESAM (endothelial cell adhesion molecule): neurodevelopmental disorder with intracranial hemorrhage, seizures, and spasticity (OMIM:620371, 1/1)
- FADD (Fas associated via death domain): FADD-related immunodeficiency (OMIM:613759, 1/4); FADD-related immunodeficiency (ORPHA:306550, occasional)
- NODAL (nodal growth differentiation factor): heterotaxy, visceral, 5, autosomal (OMIM:270100, 8/14)
- GDF1 (growth differentiation factor 1): right atrial isomerism (OMIM:208530); congenital heart defects, multiple types, 6 (OMIM:613854)
- OTUD5 (OTU deubiquitinase 5): multiple congenital anomalies-neurodevelopmental syndrome, X-linked (OMIM:301056, 2/10)
- DGCR8 (DGCR8 microprocessor complex subunit): velocardiofacial syndrome (OMIM:192430, 2/16)

Genes in whose patients this phenotype was looked for and not seen (1):
- CIROZ (ciliated left-right organizer protein containing ZP-N domains): visceral heterotaxy 14 (OMIM:621080, 0/17)

Identifier: HP:0004935
Synonyms: Atresia of the pulmonary artery; Pulmonary atresia
Parent terms: is a Abnormal pulmonary artery morphology
